Organism: Mus musculus
Source: Gene Ontology annotations
Aspect: biological process
Evidence codes: IEP expression pattern; IMP mutant phenotype

Genes annotated directly (3):
- Dll1 (delta like canonical Notch ligand 1): involved in, IEP PMID:15821257
- Jag1 (jagged 1): involved in, IEP PMID:15821257
- Umod (uromodulin): acts upstream of or within, IMP PMID:15522986

Further genes annotated to more specific terms (9):
Pou3f3, Hes5, Wnt7b, Irx3, Pkd2, Aqp1, Pkd1, Irx2, Irx1

GO term: loop of Henle development
The process whose specific outcome is the progression of the loop of Henle over time, from its formation to the mature structure. The loop of Henle is a nephron tubule that connects the proximal convoluted tubule to the distal convoluted tubule.
Identifier: GO:0072070
Synonyms: intermediate tubule development
Parent terms: is a nephron tubule development
Child terms with annotated genes: ascending thin limb development (4); descending thin limb development (1); specification of loop of Henle identity (4); metanephric loop of Henle development (6)
